GO0044262 cellular carbohydrate metabolic process
Homo sapiens, miEAA, miRWalk GO mature

microRNAs (47):
hsa-miR-15b-5p, hsa-miR-222-3p, hsa-miR-877-3p, hsa-miR-378a-3p, hsa-miR-361-5p, hsa-miR-320c, hsa-miR-193b-3p, hsa-miR-33a-5p, hsa-miR-23a-3p, hsa-miR-34a-5p, hsa-miR-28-5p, hsa-miR-935, hsa-miR-185-5p, hsa-miR-320a-3p, hsa-miR-27b-3p, hsa-let-7a-3p, hsa-let-7a-5p, hsa-miR-769-3p, hsa-miR-125b-5p, hsa-miR-183-5p, hsa-miR-10a-3p, hsa-miR-18a-3p, hsa-miR-331-3p, hsa-miR-93-3p, hsa-miR-20a-5p,
hsa-miR-615-3p, hsa-let-7c-5p, hsa-miR-221-3p, hsa-miR-92a-3p, hsa-miR-484, hsa-miR-1301-3p, hsa-miR-10b-5p, hsa-miR-1229-3p, hsa-miR-186-3p, hsa-miR-122-5p, hsa-miR-425-3p, hsa-miR-197-3p, hsa-let-7b-5p, hsa-miR-320b, hsa-miR-186-5p, hsa-miR-100-5p, hsa-miR-324-3p, hsa-miR-149-5p, hsa-miR-766-3p, hsa-miR-375-3p, hsa-miR-26b-5p, hsa-miR-324-5p
